erythrocyte development
Homo sapiens, Harmonizome dataset GO Biological Process Annotations 2015

The process whose specific outcome is the progression of an erythrocyte over time, from its formation to the mature structure. (Gene Ontology, GO_0048821)

Link: http://amigo.geneontology.org/amigo/term/GO:0048821
Set type: biological process

Genes (16):
- RHAG (Rh associated glycoprotein)
- GATA1 (GATA binding protein 1)
- BPGM (bisphosphoglycerate mutase)
- ANK1 (ankyrin 1)
- RPS6 (ribosomal protein S6)
- MAEA (macrophage erythroblast attacher, E3 ubiquitin ligase)
- SRF (serum response factor)
- SLC11A2 (solute carrier family 11 member 2)
- MED1 (mediator complex subunit 1)
- DMTN (dematin actin binding protein)
- SOX6 (SRY-box transcription factor 6)
- NCKAP1L (NCK associated protein 1 like)
- BCL6 (BCL6 transcription repressor)
- ARID4A (AT-rich interaction domain 4A)
- JMJD6 (jumonji domain containing 6, arginine demethylase and lysine hydroxylase)
- TMOD3 (tropomodulin 3)
